Organism: Rattus norvegicus
Source: Gene Ontology annotations
Aspect: biological process
Evidence codes: IMP mutant phenotype; ISO sequence orthology

Genes annotated directly (1):
- L1cam (L1 cell adhesion molecule): involved in, IMP PMID:27027721

Genes annotated directly: acts upstream of or within, ISO (4):
- Crk (CRK proto-oncogene, adaptor protein)
- Crkl (CRK like proto-oncogene, adaptor protein)
- Nanos1 (nanos C2HC-type zinc finger 1)
- Samd4b (sterile alpha motif domain containing 4B)

GO term: cerebellar neuron development
The process whose specific outcome is the progression of a cerebellar neuron over time, from initial commitment of the cell to a specific fate, to the fully functional differentiated cell.
Identifier: GO:0098749
Parent terms: is a central nervous system neuron development; part of cerebellum development
